Organism: Drosophila melanogaster
Source: Alliance of Genome Resources disease annotations
Evidence codes: IEA electronic annotation

Associated genes (1):
- Itpr (Inositol 1,4,5,-trisphosphate receptor): implicated via orthology, IEA based on ITPR3 (Hsa)

Disease: immunodeficiency 133
A primary immunodeficiency disease that is characterized immunodeficiency manifest as combined immunodeficiency (CID) or common variable immunodeficiency (CVID) and features of ectodermal dysplasia, notably dysmorphic conical incisors and sparse hair, and that has material basis in heterozygous mutation in the ITPR3 gene on chromosome 6p21.
Identifier: DOID:0061096
Synonyms: IMD133; Immunodeficiency 133 with autoimmunity and autoinflammation; immunodeficiency 133 with ectodermal dysplasia with or without peripheral neuropathy
Parent terms: is a autosomal dominant disease; is a primary immunodeficiency disease
